Organism: Macaca mulatta
Source: Gene Ontology annotations
Aspect: molecular function
Evidence codes: IEA electronic annotation

Genes annotated directly (2):
- SLC16A1 (solute carrier family 16 member 1): enables, IEA
- SLC16A7 (solute carrier family 16 member 7): enables, IEA

Further genes annotated to more specific terms (13):
SLC10A1 SLC10A2 SLC10A4 SLC10A5 SLC10A6 SLC16A3 SLC32A1 SLC6A1 SLC6A11 SLC6A12 SLC6A13 SLC6A6 SLC6A8

GO term: secondary active monocarboxylate transmembrane transporter activity
Catalysis of the movement of a monocarboxylate, any compound containing a single carboxyl group (COOH or COO-), by uniport, symport or antiport across a membrane by a carrier-mediated mechanism.
Identifier: GO:0015355
Parent terms: is a secondary active transmembrane transporter activity; is a carboxylic acid transmembrane transporter activity
Child terms with annotated genes: gamma-aminobutyric acid:sodium:chloride symporter activity (6); bile acid:sodium symporter activity (5); lactate:proton symporter activity (2); gamma-aminobutyric acid:proton antiporter activity (1)
